GO term: protein serine kinase activity
Species: Mus musculus
Database: Gene Ontology annotations
Description: Catalysis of the reactions: ATP + protein serine = ADP + protein serine phosphate.
Identifier: GO:0106310
Synonyms: protein-serine kinase activity
Parent terms: is a protein kinase activity
Aspect: molecular function
Evidence codes: EXP inferred from experiment; IDA direct assay; IEA electronic annotation; IMP mutant phenotype; ISO sequence orthology; ISS sequence or structural similarity; TAS traceable author statement

Genes annotated directly (91):
- Akt1 (Akt serine/threonine kinase 1): enables, IDA (part of insulin-like growth factor receptor signaling pathway) PMID:11784871; EXP PMID:22057101; EXP PMID:26440888; EXP PMID:30504268; 2 more
- Atm (ataxia telangiectasia mutated): enables, EXP PMID:11571274; IEA; ISO
- Aurkb (aurora kinase B): enables, EXP PMID:24034696; IEA; ISO
- Bmp2k (BMP2 inducible kinase): enables, EXP PMID:11500515; IEA; ISO
- Camk2a (calcium/calmodulin-dependent protein kinase II alpha): enables, EXP PMID:15994560; EXP PMID:23502535; IDA PMID:35288568; ISO; 1 more
- Camk2d (calcium/calmodulin-dependent protein kinase II, delta): enables, EXP PMID:11972023; IDA (has input Scn5a) PMID:20877009; IEA
- Camk2g (calcium/calmodulin-dependent protein kinase II gamma): enables, EXP PMID:30184290; IEA
- Cdk1 (cyclin dependent kinase 1): enables, EXP PMID:36264786; IEA; ISO
- Cdk16 (cyclin dependent kinase 16): enables, EXP PMID:16461345; EXP PMID:22184064; EXP PMID:22796189; ISO; 1 more
- Cdk2 (cyclin dependent kinase 2): enables, EXP PMID:23853094; ISO; IEA
- Chek1 (checkpoint kinase 1): enables, EXP PMID:18243098; IEA; ISO
- Cilk1 (ciliogenesis associated kinase 1): enables, EXP PMID:15988018; EXP PMID:24797473; ISO; IEA
- Cit (citron): enables, EXP PMID:9792683; IEA
- Clk1 (CDC-like kinase 1): enables, EXP PMID:1825055; EXP PMID:1986248; EXP PMID:9307018; IEA; 1 more
- Csnk1a1 (casein kinase 1, alpha 1): enables, EXP PMID:34615873; IEA; ISO
- Csnk1d (casein kinase 1, delta): enables, EXP PMID:10848614; EXP PMID:17101137; EXP PMID:19414593; EXP PMID:20192920; 2 more
- Csnk1e (casein kinase 1, epsilon): enables, EXP PMID:19414593; IEA
- Dapk3 (death-associated protein kinase 3): enables, EXP PMID:15096528; EXP PMID:16219639; EXP PMID:23071094; EXP PMID:9488481; 2 more
- Dyrk1a (dual-specificity tyrosine phosphorylation regulated kinase 1a): enables, EXP PMID:20167603; ISO; IEA
- Dyrk1b (dual-specificity tyrosine phosphorylation regulated kinase 1b): enables, EXP PMID:12633499; IEA
- Dyrk3 (dual-specificity tyrosine phosphorylation regulated kinase 3): enables, EXP PMID:12356771; EXP PMID:20167603; IEA; ISO
- Eif2ak1 (eukaryotic translation initiation factor 2 alpha kinase 1): enables, EXP PMID:12767237; IEA; ISO
- Eif2ak3 (eukaryotic translation initiation factor 2 alpha kinase 3): enables, EXP PMID:21954288; EXP PMID:9930704; ISO; IEA
- Eif2ak4 (eukaryotic translation initiation factor 2 alpha kinase 4): enables, EXP PMID:10504407; EXP PMID:10655230; EXP PMID:16601681; IEA
- Ern1 (endoplasmic reticulum to nucleus signalling 1): enables, EXP PMID:25164867; IEA; ISO
- Fam20c (FAM20C, golgi associated secretory pathway kinase): enables, EXP PMID:22900076; IEA; ISO
- Gsk3a (glycogen synthase kinase 3 alpha): enables, IMP (has input Pxn; part of lipopolysaccharide-mediated signaling pathway) PMID:16537926; EXP PMID:22539723; IEA; ISO
- Gsk3b (glycogen synthase kinase 3 beta): enables, IMP (has input Pxn; part of lipopolysaccharide-mediated signaling pathway) PMID:16537926; EXP PMID:22539723; EXP PMID:39719712; IEA; 1 more
- Hipk2 (homeodomain interacting protein kinase 2): enables, EXP PMID:11780126; IEA; ISO
- Ikbkb (inhibitor of kappaB kinase beta): enables, EXP PMID:25326420; EXP PMID:30988283; IEA; ISO
- Ksr1 (kinase suppressor of ras 1): enables, EXP PMID:21441104; IEA
- Lrrk2 (leucine-rich repeat kinase 2): enables, EXP PMID:26824392; EXP PMID:28720718; EXP PMID:29125462; IEA; 1 more
- Map2k2 (mitogen-activated protein kinase kinase 2): enables, EXP PMID:10409742; IEA; ISO
- Map2k7 (mitogen-activated protein kinase kinase 7): enables, EXP PMID:9535930; EXP PMID:9891090; ISO; IEA
- Map3k12 (mitogen-activated protein kinase kinase kinase 12): enables, EXP PMID:7983011; EXP PMID:8663324; IEA
- Map3k20 (mitogen-activated protein kinase kinase kinase 20): enables, EXP PMID:11042189; IEA; ISO
- Map3k5 (mitogen-activated protein kinase kinase kinase 5): enables, EXP PMID:16648474; IEA; ISO
- Map3k6 (mitogen-activated protein kinase kinase kinase 6): enables, EXP PMID:17210579; IEA
- Map4k1 (mitogen-activated protein kinase kinase kinase kinase 1): enables, EXP PMID:11509653; EXP PMID:9003777; IEA; ISO
- Map4k2 (mitogen-activated protein kinase kinase kinase kinase 2): enables, EXP PMID:8643544; IEA; ISO
- Map4k4 (mitogen-activated protein kinase kinase kinase kinase 4): enables, EXP PMID:10669731; EXP PMID:9135144; IEA; ISO
- Mapk14 (mitogen-activated protein kinase 14): enables, EXP PMID:18669639; EXP PMID:22375048; IEA; ISO
- Mapk8 (mitogen-activated protein kinase 8): enables, EXP PMID:11562351; EXP PMID:11602244; EXP PMID:16166642; EXP PMID:16618812; 10 more
- Mapk9 (mitogen-activated protein kinase 9): enables, EXP PMID:11562351; EXP PMID:16973441; EXP PMID:22441692; EXP PMID:29153991; 3 more
- Mast2 (microtubule associated serine/threonine kinase 2): enables, EXP PMID:8246979; IEA
- Mink1 (misshapen-like kinase 1 (zebrafish)): enables, EXP PMID:10708748; IEA
- Mknk1 (MAP kinase-interacting serine/threonine kinase 1): enables, EXP PMID:9155017; IEA; ISO
- Mknk2 (MAP kinase-interacting serine/threonine kinase 2): enables, EXP PMID:9155017; IEA; ISO
- Mok (MOK protein kinase): enables, EXP PMID:10421840; IEA
- Mtor (mechanistic target of rapamycin kinase): enables, EXP PMID:11792863; EXP PMID:18566587; EXP PMID:21321111; EXP PMID:27913603; 3 more
- Nek1 (NIMA (never in mitosis gene a)-related expressed kinase 1): enables, EXP PMID:1382974; IEA; ISO
- Nek4 (NIMA (never in mitosis gene a)-related expressed kinase 4): enables, EXP PMID:10529384; IEA
- Nek6 (NIMA (never in mitosis gene a)-related expressed kinase 6): enables, EXP PMID:20595392; IEA; ISO
- Nlk (nemo like kinase): enables, EXP PMID:15004007; EXP PMID:17785444; IEA; ISO
- Obscn (obscurin, cytoskeletal calmodulin and titin-interacting RhoGEF): enables, EXP PMID:23392350; IEA
- Oxsr1 (oxidative-stress responsive 1): enables, EXP PMID:16382158; IEA; ISO
- Pak2 (p21 (RAC1) activated kinase 2): enables, EXP PMID:11278362; IEA; ISO
- Pak4 (p21 (RAC1) activated kinase 4): enables, IDA (part of negative regulation of triglyceride catabolic process; directly negatively regulates lipase activity) PMID:38216738; IEA
- Pdpk1 (3-phosphoinositide dependent protein kinase 1): enables, EXP PMID:10075713; EXP PMID:19047061; IEA; ISO
- Pikfyve (phosphoinositide kinase, FYVE type zinc finger containing): enables, EXP PMID:11123925; IEA; ISO
- Pink1 (PTEN induced putative kinase 1): enables, EXP PMID:24652937; EXP PMID:25474007; IMP (has input Dnm1l) PMID:32484300; IEA; 1 more
- Plk1 (polo like kinase 1): enables, EXP PMID:22405274; IEA; ISO
- Prkaa1 (protein kinase, AMP-activated, alpha 1 catalytic subunit): enables, EXP PMID:34077757; ISO; IEA
- Prkaa2 (protein kinase, AMP-activated, alpha 2 catalytic subunit): enables, EXP PMID:34077757; ISO; IEA
- Prkaca (protein kinase, cAMP dependent, catalytic, alpha): enables, EXP PMID:10805756; EXP PMID:19223768; IDA PMID:28346465; IEA; 1 more
- Prkcz (protein kinase C, zeta): enables, EXP PMID:27187150; ISO; IEA
- Prkd1 (protein kinase D1): enables, EXP PMID:28716882; IEA; ISO
- Prkd2 (protein kinase D2): enables, EXP PMID:20819079; IEA; ISO
- Ripk1 (receptor (TNFRSF)-interacting serine-threonine kinase 1): enables, EXP PMID:27819682; EXP PMID:28701375; EXP PMID:29440439; EXP PMID:30988283; 6 more
- Ripk2 (receptor (TNFRSF)-interacting serine-threonine kinase 2): enables, EXP PMID:19473975; IEA; ISO
- Ripk3 (receptor-interacting serine-threonine kinase 3): enables, EXP PMID:10490590; EXP PMID:24095729; EXP PMID:32200799; EXP PMID:32296175; 2 more
- Ripk4 (receptor-interacting serine-threonine kinase 4): enables, IDA PMID:28507225; IEA
- Rps6ka3 (ribosomal protein S6 kinase A3): enables, EXP PMID:15109498; IEA; ISO
- Rps6ka5 (ribosomal protein S6 kinase A5): enables, EXP PMID:12628924; IEA; ISO
- Rps6kb1 (ribosomal protein S6 kinase B1): enables, EXP PMID:11500364; ISO; IEA
- Sik1 (salt inducible kinase 1): enables, EXP PMID:15177563; EXP PMID:16148943; EXP PMID:17468767; EXP PMID:19244231; 2 more
- Sik2 (salt inducible kinase 2): enables, EXP PMID:12624099; IDA (part of negative regulation of transcription by RNA polymerase II; has input Kat2b; directly negatively regulates acetyl-CoA carboxylase activity; directly negatively regulates fatty acid synthase activity) PMID:21084751; IMP (part of negative regulation of transcription by RNA polymerase II; has input Kat2b; directly negatively regulates pyruvate kinase activity; directly negatively regulates protein-lysine-acetyltransferase activity) PMID:21084751; EXP PMID:29211348; 2 more
- Smok2b (sperm motility kinase 2B): enables, EXP PMID:10647005; IEA
- Srpk1 (serine/arginine-rich protein specific kinase 1): enables, EXP PMID:10390541; EXP PMID:9446799; TAS; ISS; 2 more
- Srpk2 (serine/arginine-rich protein specific kinase 2): enables, IDA PMID:30745339; EXP PMID:9446799; IEA; ISO
- Stk33 (serine/threonine kinase 33): enables, EXP PMID:37146716; EXP PMID:38781365; IEA
- Stk39 (serine/threonine kinase 39): enables, EXP PMID:16382158; IEA
- Tbk1 (TANK-binding kinase 1): enables, EXP PMID:34245780; IEA; ISO
- Trpm7 (transient receptor potential cation channel, subfamily M, member 7): enables, EXP PMID:24855944; EXP PMID:29203869; IEA; ISO
- Tssk1 (testis-specific serine kinase 1): enables, EXP PMID:23599433; IEA; ISO
- Tssk2 (testis-specific serine kinase 2): enables, EXP PMID:23599433; IEA; ISO
- Tssk3 (testis-specific serine kinase 3): enables, EXP PMID:16336268; IEA; ISO
- Tssk4 (testis-specific serine kinase 4): enables, EXP PMID:17927909; EXP PMID:23054012; EXP PMID:23599433; EXP PMID:25361759; 3 more
- Tssk6 (testis-specific serine kinase 6): enables, EXP PMID:15870294; EXP PMID:23599433; IEA; ISO
- Vrk1 (vaccinia related kinase 1): enables, EXP PMID:14645249; IEA; ISO
- Vrk3 (vaccinia related kinase 3): enables, ISS; ISO

Genes annotated directly: enables, IEA (153):
4921509C19Rik, Aak1, Aatk, Acvr1c, Akt2, Akt3, Ankk1, Araf, Aurkc, Brsk1, Brsk2, Bub1, Bub1b, Camk1d, Camk1g, Camk4, Camkk1, Camkk2, Cdk10, Cdk12, Cdk13, Cdk14, Cdk17, Cdk18, Cdk19,
Cdk20, Cdk5, Cdk6, Cdk8, Cdkl1, Cdkl2, Cdkl3, Cdkl4, Cdkl5, Clk2, Clk3, Clk4, Csnk1g1, Csnk1g2, Csnk1g3, Dapk1, Dcaf1, Dclk1, Dclk2, Dclk3, Dmpk, Dstyk, Dyrk2, Dyrk4, Eif2ak2,
Gak, Gm4922, Gm7168, Hipk1, Hipk3, Hipk4, Hunk, Ikbke, Irak1, Irak4, Kalrn, Lmtk2, Lrrk1, Map2k1, Map2k4, Map2k5, Map2k6, Map3k1, Map3k10, Map3k14, Map3k19, Map3k2, Map3k3, Map3k4, Map3k8,
Map3k9, Mapk10, Mapk13, Mapk15, Mapk4, Mapk6, Mapk7, Mapkapk2, Mapkapk3, Mapkapk5, Mastl, Melk, Mylk4, Myo3a, Myo3b, Nek2, Nek3, Nek5, Nek8, Nrk, Nuak1, Pak3, Pak5, Pak6, Pask,
Pbk, Pdik1l, Phkg1, Pik3ca, Pik3r4, Pim2, Pim3, Pkn2, Pkn3, Plk2, Plk3, Pnck, Prkca, Prkcg, Prkci, Prkd3, Prkg1, Prkx, Rock2, Rps6ka1, Rps6ka2, Rps6ka6, Rps6kb2, Rskr, Sbk1,
Sbk2, Sbk3, Sgk1, Sgk2, Sgk3, Slk, Smg1, Smok1, Smok2a, Speg, Srpk3, Stk16, Stk24, Stk25, Stk31, Stk35, Stk38l, Stk40, Taf1, Taok1, Taok2, Taok3, Tesk1, Tesk2, Trio,
Uhmk1, Ulk2, Ulk3

Genes annotated directly: enables, ISS; IEA; ISO (56):
- Alpk1 (alpha-kinase 1)
- Atr (ataxia telangiectasia and Rad3 related)
- Aurka (aurora kinase A)
- Bckdk (branched chain ketoacid dehydrogenase kinase)
- Bcr (BCR activator of RhoGEF and GTPase)
- Cask (calcium/calmodulin dependent serine protein kinase)
- Cdc7 (cell division cycle 7)
- Cdk11b (cyclin dependent kinase 11B)
- Cdk15 (cyclin dependent kinase 15)
- Cdk7 (cyclin dependent kinase 7)
- Cdk9 (cyclin dependent kinase 9)
- Chek2 (checkpoint kinase 2)
- Ciita (class II transactivator)
- Ern2 (endoplasmic reticulum to nucleus signalling 2)
- Fastk (Fas-activated serine/threonine kinase)
- Ksr2 (kinase suppressor of ras 2)
- Lats1 (large tumor suppressor)
- Lats2 (large tumor suppressor 2)
- Limk1 (LIM domain kinase 1)
- Limk2 (LIM domain kinase 2)
- Lmtk3 (lemur tyrosine kinase 3)
- Map3k15 (mitogen-activated protein kinase kinase kinase 15)
- Map3k7 (mitogen-activated protein kinase kinase kinase 7)
- Map4k3 (mitogen-activated protein kinase kinase kinase kinase 3)
- Map4k5 (mitogen-activated protein kinase kinase kinase kinase 5)
- Mark3 (MAP/microtubule affinity regulating kinase 3)
- Nek11 (NIMA (never in mitosis gene a)-related expressed kinase 11)
- Nek9 (NIMA (never in mitosis gene a)-related expressed kinase 9)
- Nme1 (NME/NM23 nucleoside diphosphate kinase 1)
- Nme7 (NME/NM23 family member 7)
- Pgk1 (phosphoglycerate kinase 1)
- Pik3cb (phosphatidylinositol-4,5-bisphosphate 3-kinase catalytic subunit beta)
- Pik3cg (phosphatidylinositol-4,5-bisphosphate 3-kinase catalytic subunit gamma)
- Plk4 (polo like kinase 4)
- Prkcb (protein kinase C, beta)
- Prkcd (protein kinase C, delta)
- Prkdc (protein kinase, DNA activated, catalytic polypeptide)
- Pskh1 (protein serine kinase H1)
- Riok1 (RIO kinase 1)
- Riok3 (RIO kinase 3)
- Rock1 (Rho-associated coiled-coil containing protein kinase 1)
- Sik3 (SIK family kinase 3)
- Stk11 (serine/threonine kinase 11)
- Stk26 (serine/threonine kinase 26)
- Stk3 (serine/threonine kinase 3)
- Stk38 (serine/threonine kinase 38)
- Stk4 (serine/threonine kinase 4)
- Tlk1 (tousled-like kinase 1)
- Tlk2 (tousled-like kinase 2 (Arabidopsis))
- Tnik (TRAF2 and NCK interacting kinase)
- Tnni3k (TNNI3 interacting kinase)
- Trp53rkb (transformation related protein 53 regulating kinase B)
- Trpm6 (transient receptor potential cation channel, subfamily M, member 6)
- Ttk (Ttk protein kinase)
- Vrk2 (vaccinia related kinase 2)
- Wnk3 (WNK lysine deficient protein kinase 3)

Genes annotated directly: enables, ISO; IEA (7):
Camk1, Camk2b, Cdc42bpa, Mark1, Mos, Pkn1, Snrk

Genes annotated directly: enables, ISS; ISO; IEA (9):
Csnk2a1, Mapk3, Nuak2, Nek7, Pak1, Mapk1, Wnk1, Stk17b, Prkg2

Genes annotated directly: enables, ISS; IEA (20):
- Alpk2 (alpha-kinase 2)
- Alpk3 (alpha-kinase 3)
- Cdc42bpb (CDC42 binding protein kinase beta)
- Map3k21 (mitogen-activated protein kinase kinase kinase 21)
- Mark4 (MAP/microtubule affinity regulating kinase 4)
- Mast1 (microtubule associated serine/threonine kinase 1)
- Mast4 (microtubule associated serine/threonine kinase family member 4)
- Nek10 (NIMA (never in mitosis gene a)- related kinase 10)
- Pkmyt1 (protein kinase, membrane associated tyrosine/threonine 1)
- Prpf4b (pre-mRNA processing factor 4B)
- Smok3a (sperm motility kinase 3A)
- Smok3b (sperm motility kinase 3B)
- Stk32a (serine/threonine kinase 32A)
- Stk32b (serine/threonine kinase 32B)
- Stk32c (serine/threonine kinase 32C)
- Stk36 (serine/threonine kinase 36)
- Tssk5 (testis-specific serine kinase 5)
- Ttn (titin)
- Wnk2 (WNK lysine deficient protein kinase 2)
- Wnk4 (WNK lysine deficient protein kinase 4)

Genes annotated directly: enables, IEA; ISO (28):
Braf Cdc42bpg Cdk4 Csnk2a2 Dapk2 Haspin Mak Map2k3 Map3k11 Map3k13 Mapk11 Mapk12 Mark2 Mast3 Nim1k Pim1 Prkacb Prkce Prkch Prkcq Raf1 Riok2 Rps6ka4 Stk10 Tnk2
Ttbk1 Ttbk2 Ulk1
